Compound: Riboflavin Tetrabutyrate
Species: Homo sapiens
Database: Probes & Drugs

Targets (5):
- RBBP7 (RB binding protein 7, chromatin remodeling factor): cellular pActivity 4.77
- HTT (huntingtin): biochemical pActivity 4.65
- KMT2A (lysine methyltransferase 2A): biochemical pActivity 5.8
- HAT1 (histone acetyltransferase 1): cellular pActivity 4.77
- MEN1 (menin 1): biochemical pActivity 5.8
